Organism: Homo sapiens
Source: HGNC gene groups

Members (5):
ARL6IP5 PRAF2 YIF1A RABAC1 YIF1B

Further genes annotated to more specific terms (13):
- REEP1 (receptor accessory protein 1)
- REEP2 (receptor accessory protein 2)
- REEP3 (receptor accessory protein 3)
- REEP4 (receptor accessory protein 4)
- REEP5 (receptor accessory protein 5)
- REEP6 (receptor accessory protein 6)
- YIPF1 (Yip1 domain family member 1)
- YIPF2 (Yip1 domain family member 2)
- YIPF3 (Yip1 domain family member 3)
- YIPF4 (Yip1 domain family member 4)
- YIPF5 (Yip1 domain family member 5)
- YIPF6 (Yip1 domain family member 6)
- YIPF7 (Yip1 domain family member 7)

Gene group: YIP superfamily
References: PMID:26435209, PMID:36060263.
Identifier: HGNC group 1144
Child terms with annotated genes: Yip1 domain containing (YIPF) (7); Receptor accessory proteins (REEP) (6)
